# Lingual-Facial-Buccal Dyskinesia

Organism: Homo sapiens
Source: DisGeNET, curated associations
Class: Disease or Syndrome

Associated genes (6):
- CP (ceruloplasmin): score 0.30; CTD; 1 papers
- DRD2 (dopamine receptor D2): score 0.30; CTD; 1 papers
- HTR2A (5-hydroxytryptamine receptor 2A): score 0.30; CTD; 1 papers
- OPRM1 (opioid receptor mu 1): score 0.30; CTD; 1 papers
- PDYN (prodynorphin): score 0.30; CTD; 1 papers
- PPP1R1B (protein phosphatase 1 regulatory inhibitor subunit 1B): score 0.30; CTD; 1 papers

UMLS: C0152115
